Notch signaling pathway
Caenorhabditis elegans, Gene Ontology annotations

The series of molecular signals initiated by an extracellular ligand binding to the receptor Notch on the surface of a target cell, and ending with the regulation of a downstream cellular process, e.g. transcription.

Identifier: GO:0007219
Synonyms: N signaling pathway; N signalling pathway; Notch receptor signaling pathway; Notch receptor signalling pathway; Notch signalling pathway; Notch-receptor signaling pathway
Parent terms: is a cell surface receptor signaling pathway
Aspect: biological process
Evidence codes: IBA biological aspect of ancestor; IDA direct assay; IEA electronic annotation; IGI genetic interaction; IMP mutant phenotype; IPI physical interaction; ISS sequence or structural similarity; NAS non-traceable author statement

Genes annotated directly (13):
- adm-4 (Disintegrin and metalloproteinase domain-containing protein 17 homolog): involved in, IGI with glp-1 PMID:16197940; IBA
- pen-2 (Gamma-secretase subunit pen-2): involved in, IMP PMID:12110170
- hop-1 (Presenilin hop-1): involved in, IGI with sel-12 PMID:9342387; IBA
- aph-1 (Gamma-secretase subunit aph-1): involved in, IMP PMID:12110170; IMP PMID:22209900; IBA
- C02B10.3 (EGF-like domain-containing protein C02B10.3): involved in, IBA
- lin-12 (lin-12/Notch intracellular domain): involved in, NAS PMID:16530045; IMP PMID:2736627; IEA; IBA; 1 more
- sel-8 (Protein lag-3): involved in, IDA PMID:10830967; IMP PMID:10830967; NAS PMID:16530045
- aph-2 (Nicastrin): involved in, IMP PMID:10804188
- sup-17 (Disintegrin and metalloproteinase domain-containing protein 10 homolog): involved in, IGI with lin-12 PMID:9409830; IBA
- lag-1 (Suppressor of hairless protein homolog): involved in, NAS PMID:16530045; IPI with glp-1 PMID:9003776
- lip-1 (Dual specificity protein phosphatase lip-1): involved in, IGI with lin-12 PMID:11161219; IPI with sel-8 PMID:16319922
- sel-12 (Presenilin sel-12): involved in, NAS PMID:7566091; IBA
- spe-4 (Presenilin spe-4): involved in, IBA

Genes annotated directly: involved in, IEA (11):
- cpg-24 (Chondroitin sulfate proteoglycan 4)
- dsl-1 (Delta-like protein dsl-1)
- dsl-2 (Delta-like protein)
- dsl-3 (Delta-like protein)
- dsl-5 (Delta-like protein)
- dsl-6 (Delta-like protein)
- dsl-7 (Delta-like protein)
- glp-1 (glp-1/Notch intracellular domain)
- lag-2 (Protein lag-2)
- pfut-1 (GDP-fucose protein O-fucosyltransferase 1)
- Y41D4B.6 (uncharacterized protein)

Complexes and other annotated entities (1):
- CSL-Notch-Mastermind transcription factor complex: involved in, NAS PMID:16530045
